# HCG27

Organism: Homo sapiens
Source: miEAA, NPInter mature

microRNAs (18):
hsa-miR-152-3p, hsa-miR-29b-2-5p, hsa-miR-27b-3p, hsa-miR-148b-3p, hsa-miR-29a-3p, hsa-miR-517c-3p, hsa-miR-3065-3p, hsa-miR-93-3p, hsa-miR-200a-3p, hsa-miR-29c-3p, hsa-miR-517-5p, hsa-miR-141-3p, hsa-miR-590-3p, hsa-miR-556-3p, hsa-miR-335-3p, hsa-miR-205-3p, hsa-miR-148a-3p, hsa-miR-21-3p
